Organism: Mus musculus
Source: TargetScan Mouse
Method: predicted from conserved seed matches in 3' UTRs; 8mer sites are usually the strongest, then 7mer-m8 and 7mer-A1

Predicted targets whose best site is 7mer-1a (42):
Arfip1, Hif1an, Zdhhc18, Setd2, Dgki, Cplx1, Abcf2, Epb41l1, Ogfod2, Ncf1, Ezh1, Rnf208, Ddhd2, Cd47, Barhl1, Ptprf, Chic1, Galntl6, Mapre3, Rorb, Cdc26, Pcgf5, Cyrib, Ten1, Gli3,
Kdm6b, Nckap1l, 1500002C15Rik, Slc31a1, Prelp, Luc7l3, Slc39a10, Mrps18c, Aire, Dtnb, Sh2d4b, Pcdh1, Tmem248, Col4a4, Tbcel, Dpy19l3, Satb1

Predicted targets whose best site is 7mer-m8 (204):
1700034J05Rik, A530084C06Rik, AA986860, Abhd14b, Adamts4, Agap1, Alad, Ankfn1, Arhgap17, Arhgap23, Arhgap31, Arhgef17, Arid2, Armh3, Atf7, Atp11c, Atp1b2, Atxn2l, Atxn7l1, Bcl9l, Bhlha15, Braf, Brca2, Cadm3, Camk2n1,
Camsap2, Ccdc117, Ccdc120, Ccdc9b, Ccny, Cdc23, Cdh10, Cdk5rap3, Cdyl2, Cebpa, Celf1, Celsr1, Cep41, Cgnl1, Ch25h, Ckap5, Clmp, Cmtm6, Cnot9, Crebrf, Crip2, Cryzl2, Ctdsp1, Ctdspl2, Cyb5rl,
Cyp26b1, Ddi2, Dgkg, Dll4, Dlst, Dnajc15, Dusp1, Dyrk1a, Echdc1, Eif4e3, Epha7, F8, Fam120c, Fbln5, Fgf16, Fgf17, Fhip2b, Fmnl3, Foxj3, Gabarapl2, Gata4, Gatad2b, Gja1, Gm3625, Gm45837,
Gm9949, Gpc4, Gpr180, Gtf2ird1, Gtsf1, Hamp, Hamp2, Hdgf, Hdgfl1, Hlcs, Hook3, Hoxa10, Hr, Hspa4l, Iho1, Iqgap3, Itga10, Itgb3, Itk, Jup, Kansl1, Kcna4, Kcng3, Klhdc8b, Kpna3,
Larp4b, Lrp6, Lrrc41, Luzp1, Mafg, Mapda, Matr3, Max, Med15, Med19, Mef2c, Megf9, Mmp14, Mn1, Mpdu1, Myl6b, Myo19, Myo1c, Myo9a, Naa50, Ncf2, Ndor1, Nfix, Nhsl1, Nmt2,
Npas3, Nufip2, Olfml3, Pappa, Pcdh17, Pcsk5, Pcsk9, Peg3, Pik3cb, Pitpnm3, Pm20d1, Ppp1r9a, Prkd2, Prob1, Psd4, Psmd11, Rbbp8nl, Rgp1, Ric3, Rims4, Rnf150, Rnf217, Rnpc3, Rps6kb1, Rtn3,
Serping1, Sfmbt1, Sfpq, Sftpa1, Six1, Slc16a3, Slc25a39, Slc4a8, Slc6a6, Slc8a3, Slc9a6, Smarcd1, Snx11, Snx33, Srpk1, Srsf1, Ssbp2, St8sia2, Stk16, Stt3b, Susd6, Syn1, Syt3, Tanc2, Tbc1d15,
Tcf19, Tmem100, Tmem125, Tmem201, Tnfrsf1b, Tnrc6b, Traf6, Trim71, Tusc2, Ubald2, Ube2w, Ugt2b34, Umod, Usp15, Vat1, Vps11, Wdr5, Ywhae, Zbtb21, Zbtb34, Zbtb41, Zc3h12c, Zdhhc6, Zfhx3, Zfp280c,
Zfp523, Zfyve1, Zic4, Zmynd10

Predicted targets whose best site is 8mer (165):
4930524J08Rik, Abcb9, Adamtsl1, Adcy6, Adgrg1, Ammecr1l, Appbp2, Arhgap22, Arhgef26, Arid1b, Atp6v0a4, Atxn1, B3galt2, Bcl2l1, Becn1, Bmp7, Brsk2, Cabyr, Cacng5, Casz1, Ccne1, Cdin1, Cit, Clec4g, Clec9a,
Cnrip1, Col5a1, Crb2, Crebzf, Cttnbp2nl, Cyld, Dcaf5, Dctn4, Ddx56, Diras1, Diras2, Dlg3, Dmtn, Dnajb13, Dnm1l, Dop1a, Eda, Efemp1, Elk1, Elmod1, Eloc, Enox2, Exog, Ext1, Fbxo11,
Fbxo42, Fhl1, Gfpt1, Gid4, Gm10645, Gmfb, Gprin3, Gpsm1, Gtpbp3, Hecw1, Hoxd4, Htr5a, Il21r, Itgb5, Klf3, Klhdc10, Krtap16-1, Krtcap2, Lamc1, Lifr, Lin28a, Lnpep, Loxl4, Lrrc4, Map1b,
Mas1, Matcap1, Med28, Mon1b, Mrgprf, Mrps7, Mtf2, Myo5a, Naa15, Natd1, Nav3, Ndfip1, Nf2, Nfat5, Nfya, Nhej1, Nlgn3, Nlk, Nova1, Nrip1, Nt5dc3, Ntng1, Ntrk3, Oaf, Ogt,
Oprk1, Pafah2, Parp6, Parva, Pbx1, Pcdh19, Pcyt1a, Pdlim2, Phex, Plaat1, Plod1, Pnck, Pou2f1, Prok1, Rad51d, Rad9b, Ralgps2, Ranbp2, Rasgrf2, Rbm15, Rcor1, Rora, Rragc, Rybp, Scn2a,
Sec31b, Sertad2, Sh3kbp1, Siah3, Sik2, Slc12a6, Slc1a1, Slc25a44, Slc2a12, Slc48a1, Slc4a4, Slc8a1, Slk, Slurp1, Snapc1, Sntg2, Stk40, Sugt1, Syncrip, Tab3, Tead1, Tfip11, Thoc1, Tnfrsf13c, Tnr,
Tnxb, Trak2, Trpa1, Tshz1, Tspan9, Ttll6, Tyro3, Ube2g1, Ubn2, Vps33a, Wdr26, Wnt7a, Zfp703, Zic5, Zik1

microRNA family: miR-873a-5p.2
